# protein phosphorylation

Organism: Homo sapiens
Source: Harmonizome dataset GO Biological Process Annotations 2015
Set type: biological process

The process of introducing a phosphate group on to a protein. (Gene Ontology, GO_0006468)

Genes (671):
AAK1, ABI1, ABI2, ABI3, ABL1, ABL2, ACVR1, ACVR1B, ACVR1C, ACVR2A, ACVR2B, ACVRL1, ADAM10, ADCK1, ADCK2, ADCK5, ADM2, AKAP13, AKT1, AKT2, AKT3, ALK, ALPK1, ALPK2, ALPK3,
AMHR2, ANKK1, APP, ARAF, ATM, ATP23, ATR, AURKA, AURKB, AURKC, AVP, AXL, BAZ1B, BCKDK, BCL2, BCR, BIRC5, BIRC6, BLK, BMP10, BMP2, BMP2K, BMP4, BMPR1A, BMPR1B,
BMPR2, BMX, BRAF, BRD4, BRSK1, BRSK2, BTK, BUB1, BUB1B, CAB39, CAD, CAMK1, CAMK1D, CAMK1G, CAMK2A, CAMK2B, CAMK2D, CAMK2G, CAMK4, CAMKK1, CAMKK2, CAMKV, CASK, CCL11, CCL2,
CCL3, CCL5, CCL8, CCNB1, CCND1, CCNE1, CCNH, CCNK, CCNT1, CDC25B, CDC42BPA, CDC42BPB, CDC42BPG, CDC7, CDK1, CDK10, CDK11A, CDK11B, CDK12, CDK13, CDK14, CDK15, CDK16, CDK17, CDK18,
CDK19, CDK2, CDK20, CDK3, CDK4, CDK5, CDK5R1, CDK6, CDK7, CDK8, CDK9, CDKL1, CDKL2, CDKL3, CDKL4, CDKL5, CDKN1A, CEP43, CERT1, CFL1, CHEK1, CHEK2, CHUK, CILK1, CIT,
CLK1, CLK2, CLK3, CLK4, CLSPN, COQ8B, CPNE3, CREB1, CRIPTO, CRY1, CSF1R, CSK, CSNK1A1, CSNK1A1L, CSNK1D, CSNK1G1, CSNK1G2, CSNK1G3, CSNK2A1, CSNK2A2, CSNK2A3, CSNK2B, CTBP1, CTSG, DAB2IP,
DAPK1, DAPK2, DAPK3, DCAF1, DCLK1, DCLK2, DCLK3, DCX, DDR1, DDR2, DGUOK, DMPK, DSTYK, DYRK1A, DYRK1B, DYRK2, DYRK3, DYRK4, EFEMP1, EGF, EGFR, EIF2A, EIF2AK1, EIF2AK2, EIF2AK3,
EIF2AK4, EIF2S1, ELP1, EPHA1, EPHA10, EPHA2, EPHA3, EPHA4, EPHA5, EPHA6, EPHA7, EPHA8, EPHB1, EPHB2, EPHB3, EPHB4, EPHB6, EPO, ERBB2, ERBB3, ERBB4, ERC1, ERCC2, ERCC3, ERG,
ERN1, ERN2, F2R, FAM20C, FASTK, FASTKD1, FASTKD2, FASTKD3, FASTKD4, FASTKD5, FER, FES, FGFR1, FGFR2, FGFR3, FGFR4, FGR, FLT1, FLT3, FLT4, FNIP2, FRK, FYB1, FYN, GAK,
GAS6, GDF2, GDF6, GDF7, GHR, GLYCTK, GMFB, GMFG, GRK1, GRK2, GRK3, GRK4, GRK5, GRK6, GRK7, GRM5, GSK3A, GSK3B, GTF2H1, GTF2H3, GTF2H4, GUCY2C, GUCY2D, GUCY2F, HASPIN,
HCK, HCST, HIPK1, HIPK2, HIPK3, HIPK4, HMGA2, HSF1, HUNK, HUS1, IFNL4, IGF1R, IGFBP3, IKBKB, IKBKE, IL12RB1, IL12RB2, IL15, IL21, IL24, ILF3, ILK, INSR, INSRR, IP6K3,
IRAK1, IRAK2, IRAK3, IRAK4, ITK, ITPKA, JAK1, JAK2, JAK3, KALRN, KDR, KIT, KSR1, KSR2, LATS1, LATS2, LCK, LEP, LIF, LIMK1, LIMK2, LIPE, LMTK1, LMTK2, LMTK3,
LRRK1, LRRK2, LTK, LYN, MAK, MAML1, MAP2K1, MAP2K2, MAP2K3, MAP2K4, MAP2K5, MAP2K6, MAP2K7, MAP3K1, MAP3K10, MAP3K11, MAP3K12, MAP3K13, MAP3K14, MAP3K15, MAP3K19, MAP3K2, MAP3K20, MAP3K21, MAP3K3,
MAP3K4, MAP3K5, MAP3K6, MAP3K7, MAP3K8, MAP3K9, MAP4K1, MAP4K2, MAP4K3, MAP4K4, MAP4K5, MAPK1, MAPK10, MAPK11, MAPK12, MAPK13, MAPK14, MAPK15, MAPK3, MAPK4, MAPK6, MAPK7, MAPK8, MAPK8IP1, MAPK9,
MAPKAPK2, MAPKAPK3, MAPKAPK5, MARK1, MARK2, MARK3, MARK4, MAST1, MAST2, MAST3, MAST4, MASTL, MATK, MELK, MERTK, MET, MEX3B, MINK1, MKNK1, MKNK2, MLKL, MMD, MMD2, MNAT1, MOB1B,
MOK, MORC3, MOS, MST1R, MTOR, MUSK, MYLK, MYLK2, MYLK3, MYLK4, MYO3A, MYO3B, MYOD1, NEK1, NEK10, NEK11, NEK2, NEK3, NEK4, NEK5, NEK6, NEK7, NEK8, NEK9, NEXN,
NIM1K, NLK, NPR1, NPR2, NPRL2, NPTN, NRBP1, NRBP2, NRK, NTRK1, NTRK2, NTRK3, NUAK1, NUAK2, OBSCN, OOEP, OSM, OXSR1, P2RX7, PAK1, PAK2, PAK3, PAK4, PAK5, PAK6,
PASK, PBK, PDGFB, PDGFRA, PDGFRB, PDIK1L, PDK1, PDK2, PDK3, PDK4, PDPK1, PEAK1, PHKA1, PHKA2, PHKB, PHKG1, PHKG2, PICK1, PIK3C3, PIK3CA, PIK3CD, PIK3CG, PIK3R1, PIK3R4, PIM1,
PIM2, PIM3, PINK1, PKD1, PKDCC, PKMYT1, PKN1, PKN2, PKN3, PLK1, PLK2, PLK3, PLK4, PLK5, PML, PNCK, POMK, PPP3CB, PPP4R1, PRAG1, PRDX4, PRKAA1, PRKAA2, PRKAB1, PRKAB2,
PRKACA, PRKACB, PRKACG, PRKAG1, PRKAG2, PRKAG3, PRKAR1B, PRKCA, PRKCB, PRKCD, PRKCE, PRKCG, PRKCH, PRKCI, PRKCQ, PRKCZ, PRKD1, PRKD2, PRKD3, PRKDC, PRKG1, PRKG2, PRKRA, PRKX, PRLR,
PRP4K, PSKH1, PSKH2, PTK2, PTK2B, PTK6, PTK7, PTPN6, PTPRA, PXK, PXN, RAF1, RARA, RELN, RET, RHO, RICTOR, RIOK1, RIOK2, RIOK3, RIPK1, RIPK2, RIPK3, RNASEL, ROCK1,
ROCK2, ROR1, ROR2, RORC, ROS1, RPS6KA1, RPS6KA2, RPS6KA3, RPS6KA4, RPS6KA5, RPS6KA6, RPS6KB1, RPS6KB2, RPS6KC1, RPS6KL1, RSRC1, RUNX3, RYK, SBK1, SBK2, SBK3, SCYL1, SCYL2, SCYL3, SGK1,
SGK2, SHC1, SIK2, SIK3, SLK, SMAD1, SMAD2, SMAD5, SMAD7, SMAD9, SMG1, SNRK, SOX9, SPEG, SPTBN1, SQSTM1, SRC, SRMS, SRPK1, SRPK2, SRPK3, ST3GAL1, STAT4, STAT5A, STK10,
STK11, STK16, STK17A, STK17B, STK24, STK25, STK26, STK3, STK31, STK32A, STK32B, STK32C, STK33, STK35, STK36, STK38, STK38L, STK39, STK4, STK40, STKLD1, STRADA, STRADB, STYK1, SYK,
TAF1, TAF1L, TAOK1, TAOK2, TAOK3, TBCK, TBK1, TEC, TEK, TESK1, TESK2, TEX14, TGFB1, TGFB2, TGFBR1, TGFBR2, TGFBR3, TIE1, TLK1, TLK2, TLR2, TLR3, TLR4, TLR7, TLR9,
TNIK, TNK1, TNK2, TNKS, TP53RK, TRIB1, TRIB2, TRIB3, TRIM24, TRIM27, TRIM28, TRIO, TRPM6, TRPM7, TSSK1B, TSSK2, TSSK3, TSSK4, TSSK6, TTBK1, TTBK2, TTK, TTN, TXK, TYK2,
TYRO3, UHMK1, ULK1, ULK2, ULK3, ULK4, USP15, VRK1, VRK2, VRK3, WEE1, WEE2, WHR1, WNK1, WNK2, WNK3, WNK4, WNT11, WNT5A, YES1, ZAP70

Link: http://amigo.geneontology.org/amigo/term/GO:0006468
